GO term: outer kinetochore
Species: Candida albicans SC5314
Database: Gene Ontology annotations
Description: The region of a kinetochore most external to centromeric DNA; this outer region mediates kinetochore-microtubule interactions.
Identifier: GO:0000940
Synonyms: condensed chromosome outer kinetochore; condensed nuclear chromosome outer kinetochore; outer kinetochore of condensed chromosome; outer kinetochore of condensed nuclear chromosome
Parent terms: is a protein-containing complex; part of kinetochore
Child terms with annotated genes: MIS12/MIND type complex (4); Ndc80 complex (4); DASH complex (10)
Aspect: cellular component
Evidence codes: IEA electronic annotation

Genes annotated directly (3):
- CAALFM_CR02680WA (kinetochore-associated Ndc80 complex subunit): part of, IEA
- MTW1 (MIND complex subunit): part of, IEA
- STU2: part of, IEA

Further genes annotated to more specific terms (16):
HSK3, NUF2, ASK1, DAM1, CAALFM_C201730WA, DUO1, CAALFM_CR05840WA, NNF1, DAD4, DAD2, DAD3, SPC19, SPC34, KRP1, NSL1, DAD1
